Organism: Homo sapiens
Source: miEAA, miRTarBase mature

microRNAs (43):
- hsa-miR-424-5p
- hsa-miR-7856-5p
- hsa-miR-519c-3p
- hsa-miR-372-3p
- hsa-miR-16-5p
- hsa-miR-15a-5p
- hsa-miR-5583-5p
- hsa-miR-5692a
- hsa-let-7b-5p
- hsa-miR-323a-5p
- hsa-miR-548c-3p
- hsa-miR-876-3p
- hsa-miR-519a-3p
- hsa-miR-1295b-3p
- hsa-miR-520b-3p
- hsa-miR-1182
- hsa-miR-520a-3p
- hsa-miR-520e-3p
- hsa-miR-103a-3p
- hsa-miR-6793-3p
- hsa-miR-520c-3p
- hsa-miR-4703-5p
- hsa-miR-3129-3p
- hsa-miR-302d-3p
- hsa-miR-15b-5p
- hsa-miR-302b-3p
- hsa-miR-4747-3p
- hsa-miR-519b-3p
- hsa-miR-520d-3p
- hsa-miR-107
- hsa-miR-302c-3p
- hsa-miR-195-3p
- hsa-miR-497-5p
- hsa-miR-373-3p
- hsa-miR-3942-5p
- hsa-miR-149-5p
- hsa-miR-302a-3p
- hsa-miR-193a-5p
- hsa-miR-3944-5p
- hsa-miR-195-5p
- hsa-miR-6838-5p
- hsa-miR-16-2-3p
- hsa-miR-302e

microRNA set: RBBP6
